Organism: Homo sapiens
Source: DISEASES (Jensen lab), knowledge channel; confidence from 1 to 5

Genes annotated directly (1):
- OPA3 (outer mitochondrial membrane lipid metabolism regulator OPA3): confidence 5, MedlinePlus

Term: ICD10:H47
